Structure: vibrissa (part 1 of 2)
Species: Mus musculus
Database: Alliance of Genome Resources curated wild-type expression
Identifier: EMAPA:17529
Parent terms: part of skin; part of mystacial pad
Child terms with annotated genes: vibrissa epithelium (15); vibrissa mesenchyme (15); vibrissa dermal component (64); vibrissa epidermal component (110); vibrissa bulb (10); vibrissa follicle (1191); vibrissa root sheath (34); vibrissa hair (4); vibrissa arrector pili muscle (1); vibrissa dermal papilla (10)
Aspect: anatomical structure
Further genes annotated only to more specific terms: 966

Genes expressed here (1161):
- Gtf2h5: (TS23, RNA in situ) PMID:21267068
- Llgl2: (TS23, RNA in situ) PMID:21267068
- Slc27a1: (TS23, RNA in situ) PMID:21267068
- Arid5b (AT-rich interaction domain 5B): (TS21, RNA in situ) PMID:11404092
- Foxo3: (TS23, RNA in situ) PMID:21267068
- Runx2 (runt related transcription factor 2): (TS23, RNA in situ) PMID:21267068
- S100a10: (TS23, RNA in situ) PMID:21267068
- Bmi1: (TS23, RNA in situ) PMID:21267068
- Rtn3: (TS23, RNA in situ) PMID:21267068
- Eya1: (TS25, RNA in situ) PMID:9817915; (TS20, RNA in situ) PMID:9817915
- Nectin3: (TS23, RNA in situ) PMID:21267068
- Frem2: (TS23, RNA in situ) PMID:21267068
- Ano9: (TS23, RNA in situ) PMID:21267068
- Ccnd1: (TS23, RNA in situ) PMID:21267068
- Ppa1: (TS23, RNA in situ) PMID:21267068
- Runx3: (TS23, RNA in situ) PMID:21267068
- Dct: (TS23, RNA in situ) PMID:21267068
- Zc3h18: (TS23, RNA in situ) PMID:21267068
- Nr2f2: (TS23, RNA in situ) PMID:21267068
- Nedd9: (TS23, RNA in situ) PMID:21267068
- Copb2: (TS23, RNA in situ) PMID:21267068
- Dsg2: (TS23, RNA in situ) PMID:21267068
- Trmt10c: (TS23, RNA in situ) PMID:21267068
- Chmp2b (charged multivesicular body protein 2B): (TS23, RNA in situ) PMID:21267068
- Dag1: (TS23, RNA in situ) PMID:8589441; (TS20, RNA in situ) PMID:8589441
- Krt27: (TS23, RNA in situ) PMID:21267068
- Shmt2: (TS23, RNA in situ) PMID:21267068
- Shh: (TS20, RNA in situ) PMID:8579575; (TS20, RNA in situ) PMID:18039967; 5 more
- Sh3rf3: (TS23, RNA in situ) PMID:21267068
- Clu: (TS26, RNA in situ) PMID:8354695; (TS24, RNA in situ) PMID:8354695
- Hspa1a: (TS23, RNA in situ) PMID:21267068
- Krt72: (TS23, RNA in situ) PMID:21267068
- Atp6v1b1: (TS23, RNA in situ) PMID:21267068
- Cetn3 (centrin 3): (TS23, RNA in situ) PMID:21267068
- Lama5: (TS23, RNA in situ) PMID:21267068
- Carmil1: (TS23, RNA in situ) PMID:21267068
- Tcf12: (TS23, RNA in situ) PMID:15018808
- Fus: (TS21, RNA in situ) PMID:12950080
- Trmt2a (TRM2 tRNA methyltransferase 2A): (TS23, RNA in situ) PMID:21267068
- Lsr: (TS23, RNA in situ) PMID:21267068
- Ppil1: (TS23, RNA in situ) PMID:21267068
- Fry: (TS23, RNA in situ) PMID:21267068
- Map3k1: (TS23, RNA in situ) PMID:21267068
- Plxna1: (TS22, RNA in situ) PMID:15661641
- Ptgfrn: (TS23, RNA in situ) PMID:21267068
- Krt71: (TS23, RNA in situ) PMID:21267068
- Rnf180: (TS23, RNA in situ) PMID:21267068
- Ago2 (argonaute RISC catalytic subunit 2): (TS22, RNA in situ) PMID:16036130
- Tox: (TS23, RNA in situ) PMID:21267068
- Mir204: (TS23, RNA in situ) PMID:21267068
- Tpm1: (TS23, RNA in situ) PMID:21267068
- Hspa2: (TS23, RNA in situ) PMID:21267068
- Mycn: (TS23, RNA in situ) PMID:2031852; (TS23, RNA in situ) PMID:21267068
- Hmcn1: (TS22, RNA in situ) PMID:34504132
- Zmiz1: (TS20, RNA in situ) PMID:18053775
- Slco4c1: (TS23, RNA in situ) PMID:21267068
- Phyhip: (TS23, RNA in situ) PMID:21267068
- Mapkapk3: (TS23, RNA in situ) PMID:21267068
- Cdcp1 (CUB domain containing protein 1): (TS23, RNA in situ) PMID:21267068
- Dcun1d5: (TS23, RNA in situ) PMID:21267068
- Rela: (TS23, RNA in situ) PMID:21267068
- Adamts1: (TS21, RNA in situ) PMID:12049787
- Gnl2: (TS23, RNA in situ) PMID:21267068
- Clcn7: (TS23, RNA in situ) PMID:21267068
- Phf11d (PHD finger protein 11D): (TS23, RNA in situ) PMID:21267068
- Asf1a: (TS23, RNA in situ) PMID:21267068
- Zfp750: (TS23, RNA in situ) PMID:21267068
- Gclm (glutamate-cysteine ligase, modifier subunit): (TS24, RNA in situ) PMID:11933164; (TS22, RNA in situ) PMID:11933164
- Pomc: (TS25, RNA in situ) PMID:29316344
- Gmnn: (TS23, RNA in situ) PMID:21267068
- Tacstd2: (TS23, RNA in situ) PMID:21267068
- Lrrc15: (TS23, RNA in situ) PMID:21267068
- Robo1: (TS23, RNA in situ) PMID:21267068
- Acp5: (TS26, RNA in situ) PMID:10853965
- Ndufaf4: (TS23, RNA in situ) PMID:21267068
- Smad3: (TS23, RNA in situ) PMID:21267068
- Ripk4: (TS23, RNA in situ) PMID:21267068
- Dgkz (diacylglycerol kinase zeta): (TS23, RNA in situ) PMID:21267068; (TS21, RNA in situ) PMID:9657393
- Meox2: (TS23, immunohistochemistry) PMID:9118475; (TS23, RNA in situ) PMID:21267068
- Zhx3: (TS23, RNA in situ) PMID:21267068
- Metrnl: (TS23, RNA in situ) PMID:21267068
- Atf6b: (TS23, RNA in situ) PMID:21267068
- Gli1: (TS23, RNA in situ) PMID:21267068; (TS21, RNA in situ) PMID:18039967
- Uck2: (TS23, RNA in situ) PMID:21267068
- Map2k7: (TS22, RNA in situ) PMID:9405446; (TS24, RNA in situ) PMID:9405446; 1 more
- Ndufs5-ps (NADH:ubiquinone oxidoreductase core subunit S5, pseudogene): (TS23, RNA in situ) PMID:21267068
- Kyat1: (TS23, RNA in situ) PMID:21267068
- Bglap3: (TS23, RNA in situ) PMID:21267068
- 1700009N14Rik: (TS23, RNA in situ) PMID:21267068
- Ppme1: (TS23, RNA in situ) PMID:21267068
- Hes1: (TS24, RNA in situ) PMID:8892234; (TS23, RNA in situ) PMID:21267068
- Padi3: (TS23, RNA in situ) PMID:21267068
- Mitf (melanogenesis associated transcription factor): (TS23, RNA in situ) PMID:21267068
- Proser2: (TS23, RNA in situ) PMID:21267068
- Coxfa4: (TS23, RNA in situ) PMID:21267068
- Ubac1: (TS23, RNA in situ) PMID:21267068
- Arf4: (TS23, RNA in situ) PMID:21267068
- Mllt3: (TS23, RNA in situ) PMID:21267068; (TS22, knock-in reporter) PMID:12242306; 1 more
- Mrpl20: (TS23, RNA in situ) PMID:21267068
- Arhgap11a: (TS23, RNA in situ) PMID:21267068
- Hdac1: (TS21, RNA in situ) PMID:20979029
- Taco1: (TS23, RNA in situ) PMID:21267068
- Gclc: (TS24, RNA in situ) PMID:11933164; (TS22, RNA in situ) PMID:11933164; 1 more
- Dll1: (TS20, RNA in situ) PMID:14529612; (TS23, RNA in situ) PMID:21267068
- Lrrc8d: (TS23, RNA in situ) PMID:21267068
- Efnb2: (TS23, RNA in situ) PMID:21267068
- Ngfr: (TS23, RNA in situ) PMID:21267068
- Casp8ap2: (TS23, RNA in situ) PMID:21267068
- Bcl11a: (TS23, RNA in situ) PMID:21267068
- Hip1r: (TS23, RNA in situ) PMID:21267068; (TS25, RNA in situ) PMID:24712472
- Inip: (TS23, RNA in situ) PMID:21267068
- En1: (TS23, RNA in situ) PMID:21267068
- Cdca7l: (TS23, RNA in situ) PMID:21267068
- Mgll: (TS23, RNA in situ) PMID:21267068
- Tmem97 (transmembrane protein 97): (TS23, RNA in situ) PMID:21267068
- Grik5: (TS23, RNA in situ) PMID:21267068
- Ca12: (TS23, RNA in situ) PMID:21267068
- Prkd2: (TS22, RNA in situ) PMID:16377259
- Sack1b: (TS23, RNA in situ) PMID:21267068
- Pdxk: (TS23, RNA in situ) PMID:21267068
- Gabrd: (TS23, RNA in situ) PMID:21267068
- Tmem64: (TS23, RNA in situ) PMID:21267068
- Hes5: (TS23, RNA in situ) PMID:21267068
- Fst: (TS21, RNA in situ) PMID:7821227
- Fgf9 (fibroblast growth factor 9): (TS22, RNA in situ) PMID:16123981
- Tinf2: (TS23, RNA in situ) PMID:21267068
- Erbb2: (TS23, RNA in situ) PMID:21267068
- Slc2a1: (TS23, RNA in situ) PMID:21267068
- Stxbp6: (TS23, RNA in situ) PMID:21267068
- Ntrk2: (TS25, RNA in situ) PMID:8223273
- Ece1 (endothelin converting enzyme 1): (TS23, RNA in situ) PMID:21267068
- Cyp11a1: (TS26, immunohistochemistry) PMID:14576192
- Scube3: (TS20, knock-in reporter) PMID:20957652; (TS21, knock-in reporter) PMID:20957652
- Mir23b (microRNA 23b): (TS20, RNA in situ) PMID:27471470; (TS21, RNA in situ) PMID:27471470
- Trpm7: (TS23, RNA in situ) PMID:21267068
- Aqp1: (TS23, RNA in situ) PMID:21267068
- Fasn (fatty acid synthase): (TS23, RNA in situ) PMID:21267068
- Osbpl3: (TS23, RNA in situ) PMID:21267068
- Has2: (TS23, immunohistochemistry) PMID:24057227
- Rap2b: (TS23, RNA in situ) PMID:21267068
- Mtcl1: (TS23, RNA in situ) PMID:21267068
- Glmn (glomulin, FKBP associated protein): (TS27, RNA in situ) PMID:15053987
- Srgap3: (TS23, RNA in situ) PMID:18343202
- Rere: (TS23, RNA in situ) PMID:21267068
- Clcf1: (TS24, RNA in situ) PMID:15683542
- Sod3: (TS22, RNA in situ) PMID:21156216; (TS26, RNA in situ) PMID:21156216; 4 more
- Hs6st1: (TS22, RNA in situ) PMID:15499561; (TS23, RNA in situ) PMID:21267068
- Nav2: (TS23, RNA in situ) PMID:21267068
- Lipg: (TS23, RNA in situ) PMID:21267068
- Mfhas1: (TS23, RNA in situ) PMID:21267068
- Epb41l4b (erythrocyte membrane protein band 4.1 like 4b): (TS23, RNA in situ) PMID:21267068
- Ier5l: (TS23, RNA in situ) PMID:21267068
- Uqcrh (ubiquinol-cytochrome c reductase hinge protein): (TS23, RNA in situ) PMID:21267068
- Rbbp7: (TS23, RNA in situ) PMID:21267068
- Cdk5rap1: (TS23, RNA in situ) PMID:21267068
- Ndufv1 (NADH:ubiquinone oxidoreductase core subunit V1): (TS23, RNA in situ) PMID:21267068
- Dhrs3: (TS22, RNA in situ) PMID:9853961; (TS24, RNA in situ) PMID:9853961
- Ncapg: (TS23, RNA in situ) PMID:21267068
- Mthfd1: (TS23, RNA in situ) PMID:21267068
- Tbc1d8: (TS23, RNA in situ) PMID:21267068
- Irx3: (TS23, RNA in situ) PMID:21267068
- Dicer1: (TS23, RNA in situ) PMID:21267068
- Insig1: (TS23, RNA in situ) PMID:21267068
- Hras: (TS23, RNA in situ) PMID:21267068
- Thbs1: (TS24, RNA in situ) PMID:8400410
- Thy1: (TS23, RNA in situ) PMID:21267068
- Gbp6 (guanylate binding protein 6): (TS23, RNA in situ) PMID:21267068
- Rab15: (TS24, RNA in situ) PMID:21795538
- Bub1b: (TS23, RNA in situ) PMID:21267068
- Gtf2ird1: (TS23, RNA in situ) PMID:21267068
- Crlf1: (TS24, RNA in situ) PMID:15683542; (TS23, RNA in situ) PMID:21267068
- Zfr: (TS23, RNA in situ) PMID:21267068
- Emp2: (TS23, RNA in situ) PMID:21267068
- Tex2 (testis expressed gene 2): (TS23, RNA in situ) PMID:21267068
- Fat1: (TS20, RNA in situ) PMID:10741417; (TS23, RNA in situ) PMID:21267068
- Wdr43: (TS23, RNA in situ) PMID:21267068
- Lypd3: (TS23, RNA in situ) PMID:21267068
- Tgfbi: (TS23, RNA in situ) PMID:21267068; (TS23, RNA in situ) PMID:12963107; 4 more
- Noc4l: (TS23, RNA in situ) PMID:21267068
- Podn: (TS23, RNA in situ) PMID:21267068
- Cdhr1 (cadherin-related family member 1): (TS23, RNA in situ) PMID:21267068
- Cadm1 (cell adhesion molecule 1): (TS23, RNA in situ) PMID:21267068
- Adgra3: (TS23, RNA in situ) PMID:21267068
- Pank1: (TS23, RNA in situ) PMID:21267068
- Usp9x: (TS22, RNA in situ) PMID:9178254
- Hdac4: (TS23, RNA in situ) PMID:21267068
- Znhit3: (TS23, RNA in situ) PMID:21267068
- Akt1: (TS22, RNA in situ) PMID:9620559
- Sack1f: (TS23, RNA in situ) PMID:21267068
- Slc39a10: (TS23, RNA in situ) PMID:21267068
- Jak2: (TS23, RNA in situ) PMID:21267068
- Snw1: (TS23, RNA in situ) PMID:21267068
- Selenom: (TS24, RNA in situ) PMID:21795538
- Bdp1 (B double prime 1, subunit of RNA polymerase III transcription initiation factor IIIB): (TS23, RNA in situ) PMID:21267068
- Grk3: (TS23, RNA in situ) PMID:21267068
- Krt75: (TS23, RNA in situ) PMID:21267068
- Prpf38a (PRP38 pre-mRNA processing factor 38 (yeast) domain containing A): (TS23, RNA in situ) PMID:21267068
- Osbpl6: (TS23, RNA in situ) PMID:21267068
- Elmo1: (TS23, RNA in situ) PMID:21267068
- Xrcc6 (X-ray repair cross complementing 6): (TS23, RNA in situ) PMID:21267068
- B3gnt8: (TS23, RNA in situ) PMID:21267068
- 2510009E07Rik: (TS23, RNA in situ) PMID:21267068
- Imp4: (TS23, RNA in situ) PMID:21267068
- Lmcd1: (TS23, RNA in situ) PMID:21267068
- Krt1: (TS22, RNA in situ) PMID:7525178
- P2rx4: (TS23, RNA in situ) PMID:21267068
- Dock7: (TS23, RNA in situ) PMID:21267068
- Stk40: (TS23, RNA in situ) PMID:21267068
- Cib2: (TS21, RNA in situ) PMID:18611855
- Dpyd: (TS23, RNA in situ) PMID:21267068
- Stmn2: (TS23, RNA in situ) PMID:21267068
- Tlr13: (TS23, RNA in situ) PMID:21267068
- Egr3: (TS23, RNA in situ) PMID:21267068
- Prag1: (TS24, RNA in situ) PMID:25038227
- Slc3a2: (TS23, RNA in situ) PMID:21267068
- Cse1l: (TS23, RNA in situ) PMID:21267068
- Galnt9: (TS23, RNA in situ) PMID:21267068
- Axin2: (TS21, knock-in reporter) PMID:19653310; (TS23, RNA in situ) PMID:21267068
- Krt25: (TS23, RNA in situ) PMID:21267068
- Cstf3: (TS23, RNA in situ) PMID:21267068
- Casp6: (TS23, RNA in situ) PMID:21267068
- Dynlt3: (TS23, RNA in situ) PMID:21267068
- Sidt2: (TS23, RNA in situ) PMID:21267068
- Fam199x: (TS23, RNA in situ) PMID:21267068
- Lrrn3: (TS23, RNA in situ) PMID:14643680; (TS23, RNA in situ) PMID:21267068
- Mt1: (TS23, RNA in situ) PMID:21267068
- Gata3: (TS23, RNA in situ) PMID:21267068
- Map3k6: (TS23, RNA in situ) PMID:21267068
- Kif1c: (TS23, RNA in situ) PMID:21267068
- Frmd6 (FERM domain containing 6): (TS23, RNA in situ) PMID:21267068
- Retreg3: (TS23, RNA in situ) PMID:21267068
- Anxa1: (TS23, RNA in situ) PMID:21267068
- Zfp24: (TS24, RNA in situ) PMID:18096443; (TS23, RNA in situ) PMID:18096443; 1 more
- Csrp1: (TS23, RNA in situ) PMID:21267068; (TS23, RNA in situ) PMID:9815145
- Gfra2: (TS23, RNA in situ) PMID:21267068
- Ucp2: (TS23, RNA in situ) PMID:21267068
- Uchl4 (ubiquitin carboxyl-terminal esterase L4): (TS23, RNA in situ) PMID:21267068
- Krt17 (keratin 17): (TS28, immunohistochemistry) PMID:9786956; (TS22, immunohistochemistry) PMID:9786956
- Pmp22: (TS28, RNA in situ) PMID:8847735
- Daam1: (TS20, RNA in situ) PMID:15533824
- Mybbp1a: (TS23, RNA in situ) PMID:21267068
- Akirin1: (TS23, RNA in situ) PMID:21267068
- Castor1: (TS23, RNA in situ) PMID:21267068
- Gnl3: (TS23, RNA in situ) PMID:21267068
- Alk: (TS20, RNA in situ) PMID:16458083; (TS23, immunohistochemistry) PMID:16458083
- Khdc3: (TS23, RNA in situ) PMID:21267068
- Kpna1: (TS23, RNA in situ) PMID:21267068
- Erbb3: (TS23, RNA in situ) PMID:21267068
- Ngly1: (TS23, RNA in situ) PMID:21267068
- Nutf2: (TS23, RNA in situ) PMID:21267068
- Utrn (utrophin): (TS23, RNA in situ) PMID:8589441; (TS20, RNA in situ) PMID:8589441
- Amfr: (TS20, RNA in situ) PMID:18537943
- Ptprv: (TS22, knock-in reporter) PMID:15042706; (TS24, knock-in reporter) PMID:15042706
- Naa20: (TS23, RNA in situ) PMID:21267068
- Cds1: (TS23, RNA in situ) PMID:21267068
- Ccn4: (TS23, RNA in situ) PMID:21267068
- Sdc2: (TS23, immunohistochemistry) PMID:8187643; (TS25, immunohistochemistry) PMID:8187643
- Msx1: (TS24, RNA in situ) PMID:1358591; (TS23, RNA in situ) PMID:23055979
- Aspa: (TS23, RNA in situ) PMID:21267068
- Ascc2: (TS23, RNA in situ) PMID:21267068
- Hmga1: (TS23, RNA in situ) PMID:21267068
- Irx2: (TS23, RNA in situ) PMID:21267068
- Ist1: (TS23, RNA in situ) PMID:21267068
- Cxxc4: (TS23, RNA in situ) PMID:21267068
- Vps37c (vacuolar protein sorting 37C): (TS23, RNA in situ) PMID:21267068
- Klk8 (kallikrein related-peptidase 8): (TS23, RNA in situ) PMID:21267068
- C1qtnf12: (TS23, RNA in situ) PMID:21267068
- Fam25a: (TS23, RNA in situ) PMID:21267068
- Gins4: (TS23, RNA in situ) PMID:21267068
- Arhgef19: (TS23, RNA in situ) PMID:21267068
- Arpc5l: (TS23, RNA in situ) PMID:21267068
- Eloc: (TS23, RNA in situ) PMID:21267068
- Gphr: (TS23, RNA in situ) PMID:21267068
- Acvr1: (TS23, RNA in situ) PMID:21267068; (TS20, RNA in situ) PMID:7577669
- Daam2: (TS20, RNA in situ) PMID:15533824; (TS23, RNA in situ) PMID:21267068; 1 more
- Mir291a: (TS23, RNA in situ) PMID:21267068
- Trp73: (TS23, RNA in situ) PMID:21267068
- Cx3cl1: (TS23, RNA in situ) PMID:21267068
- Fv1: (TS23, RNA in situ) PMID:21267068
- Srsf6: (TS23, RNA in situ) PMID:21267068
- Rnaset2a (ribonuclease T2A): (TS23, RNA in situ) PMID:21267068
- Fa2h: (TS24, knock-in reporter) PMID:21628453
- Dhx9: (TS23, RNA in situ) PMID:21267068
- Lypd1: (TS23, RNA in situ) PMID:21267068
- Foxd2 (forkhead box D2): (TS23, RNA in situ) PMID:21267068
- Plekha2: (TS23, RNA in situ) PMID:21267068
- Ccl2: (TS23, RNA in situ) PMID:21267068
- Mcm8: (TS23, RNA in situ) PMID:21267068
- Krt5: (TS21, RNA in situ) PMID:7525178; (TS22, RNA in situ) PMID:7525178; 1 more
- Smad2: (TS25, RNA in situ) PMID:9566949; (TS20, immunohistochemistry) PMID:12799085; 1 more
- Ckap5: (TS23, RNA in situ) PMID:21267068
- Cux1: (TS21, RNA in situ) PMID:8840273
- Nrp2: (TS23, RNA in situ) PMID:9331348
- Fig4: (TS23, RNA in situ) PMID:21267068
- Ly96: (TS20, immunohistochemistry) PMID:10891475
- Tfap2a: (TS22, RNA in situ) PMID:7525178; (TS21, RNA in situ) PMID:7525178; 1 more
- Kit: (TS22, RNA in situ) PMID:1699718
- Sec11a: (TS23, RNA in situ) PMID:21267068
- Ezr (ezrin): (TS23, RNA in situ) PMID:21267068
- C1qtnf1: (TS23, RNA in situ) PMID:21267068
- Mbnl2 (muscleblind like splicing factor 2): (TS24, RNA in situ) PMID:12915312
- St14: (TS23, RNA in situ) PMID:21267068
- Tcf7l2: (TS23, RNA in situ) PMID:21267068
- Get3: (TS23, RNA in situ) PMID:21267068
- Crabp2: (TS23, RNA in situ) PMID:21267068
- Twist2: (TS20, RNA in situ) PMID:7589808; (TS23, RNA in situ) PMID:21267068; 2 more
- Uqcrc1: (TS23, RNA in situ) PMID:21267068
- Pygo2 (pygopus 2): (TS26, immunohistochemistry) PMID:17458864; (TS20, RNA in situ) PMID:15234002
- Kcnd2: (TS23, RNA in situ) PMID:21267068
- Zng1: (TS23, RNA in situ) PMID:21267068
- Nkd2: (TS23, RNA in situ) PMID:21267068
- Mir324: (TS23, RNA in situ) PMID:21267068
- Smc4: (TS23, RNA in situ) PMID:21267068
- Kank1: (TS23, RNA in situ) PMID:21267068
- Bcl9l: (TS23, RNA in situ) PMID:21267068
- Trrap: (TS23, RNA in situ) PMID:21267068
- Fibin: (TS23, RNA in situ) PMID:21267068
- Gdpd1: (TS23, RNA in situ) PMID:21267068
- Pdcd7: (TS23, RNA in situ) PMID:21267068
- Pabpc6: (TS23, RNA in situ) PMID:21267068
- Itgb4: (TS23, RNA in situ) PMID:21267068
- Cyp3a11: (TS23, RNA in situ) PMID:21267068
- Trim29 (tripartite motif-containing 29): (TS23, RNA in situ) PMID:21267068
- Calm5 (calmodulin 5): (TS24, RNA in situ) PMID:15922673
- Psph: (TS23, RNA in situ) PMID:21267068
- Dbr1: (TS23, RNA in situ) PMID:21267068
- Pfn2: (TS23, RNA in situ) PMID:21267068
- Maoa: (TS23, RNA in situ) PMID:21267068
- Gria4: (TS23, RNA in situ) PMID:21267068
- St3gal1: (TS23, RNA in situ) PMID:21267068
- Alx4: (TS23, RNA in situ) PMID:21267068
- Tnks2: (TS23, RNA in situ) PMID:21267068
- Ptdss1: (TS23, RNA in situ) PMID:21267068
- Brap: (TS23, RNA in situ) PMID:21267068
- Slc38a7: (TS23, RNA in situ) PMID:21267068
- Card14: (TS23, RNA in situ) PMID:21267068
- Ntrk3: (TS23, RT-PCR) PMID:10414984; (TS21, RT-PCR) PMID:10414984; 8 more
- Ndufa9: (TS23, RNA in situ) PMID:21267068
- Mmp16: (TS23, RNA in situ) PMID:21267068
- Sod2: (TS23, RNA in situ) PMID:21267068
- Krt8: (TS23, RNA in situ) PMID:21267068
- Psma1: (TS23, RNA in situ) PMID:21267068
- Ddhd1: (TS23, RNA in situ) PMID:21267068
- Abhd17c: (TS23, RNA in situ) PMID:21267068
- Npnt: (TS23, RNA in situ) PMID:21267068
- Vat1l: (TS23, RNA in situ) PMID:21267068
- Eif4a3: (TS23, RNA in situ) PMID:21267068
- Eaf2: (TS23, RNA in situ) PMID:14517999
- Fbln5: (TS23, RNA in situ) PMID:21267068
- Sod1: (TS24, RNA in situ) PMID:17786570
- Ube3b: (TS22, RNA in situ) PMID:23200864
- Timcc: (TS23, RNA in situ) PMID:21267068
- Phlda1: (TS23, RNA in situ) PMID:21267068
- Col13a1: (TS23, RNA in situ) PMID:21267068
- Spdl1: (TS23, RNA in situ) PMID:21267068
- Prrx2: (TS23, RNA in situ) PMID:21267068
- Zfp664: (TS23, RNA in situ) PMID:21267068
- Kdf1: (TS23, RNA in situ) PMID:21267068
- Rnf144b: (TS23, RNA in situ) PMID:21267068
- Prxl2a (peroxiredoxin like 2A): (TS23, RNA in situ) PMID:21267068
- Gpc1: (TS23, RNA in situ) PMID:21267068
- Arhgap25: (TS23, RNA in situ) PMID:21267068
- Ago1: (TS22, RNA in situ) PMID:16036130
- Cd200: (TS23, RNA in situ) PMID:21267068
- Rps27l: (TS23, RNA in situ) PMID:21267068
- Fxyd3: (TS23, RNA in situ) PMID:21267068
- Snrpn (small nuclear ribonucleoprotein N): (TS23, RNA in situ) PMID:21267068
- Irf6: (TS23, RNA in situ) PMID:21267068
- Kif2c: (TS23, RNA in situ) PMID:21267068
- Atf5: (TS23, RNA in situ) PMID:21267068
- Mgst1: (TS23, RNA in situ) PMID:21267068
- Cbln1os: (TS23, RNA in situ) PMID:21267068
- Polr2k: (TS23, RNA in situ) PMID:21267068
- Ubash3b: (TS23, RNA in situ) PMID:21267068
- Dlx3: (TS23, RNA in situ) PMID:7893603; (TS23, RNA in situ) PMID:21267068; 3 more
- Fam167a: (TS23, RNA in situ) PMID:21267068
- Slc7a5: (TS23, RNA in situ) PMID:21267068
- Bcap29: (TS23, RNA in situ) PMID:21267068
- Krt6b: (TS23, RT-PCR) PMID:11118885
- Penk: (TS23, RNA in situ) PMID:29122676
- Sema6a: (TS23, RNA in situ) PMID:21267068
- Fras1: (TS23, RNA in situ) PMID:21267068
- Gcat: (TS23, RNA in situ) PMID:21267068
- Xlr3a: (TS23, RNA in situ) PMID:21267068
- Nfil3: (TS23, RNA in situ) PMID:21267068
- Cpt1a: (TS23, RNA in situ) PMID:21267068
- Id1: (TS22, RNA in situ) PMID:8922523
- Txnrd2: (TS23, RNA in situ) PMID:21267068
- Pkd2: (TS21, knock-in reporter) PMID:30378388
- Adi1: (TS23, RNA in situ) PMID:21267068
- Pds5a: (TS23, RNA in situ) PMID:21267068
- Apex1: (TS23, RNA in situ) PMID:21267068
- Eln: (TS23, RNA in situ) PMID:21267068
- Emx2: (TS23, RNA in situ) PMID:21267068
- Lrrc4: (TS23, RNA in situ) PMID:21267068
- Eif2b2: (TS23, RNA in situ) PMID:21267068
- Ap1m2 (adaptor protein complex AP-1, mu 2 subunit): (TS23, RNA in situ) PMID:21267068
- Rab31: (TS23, RNA in situ) PMID:21267068
- Celsr2: (TS23, RNA in situ) PMID:21267068
- Plch2: (TS23, RNA in situ) PMID:21267068
- Tbc1d10a: (TS23, RNA in situ) PMID:21267068
- Fgfr2: (TS21, RNA in situ) PMID:10821755; (TS22, RNA in situ) PMID:7655084; 3 more
- Calm4: (TS24, RNA in situ) PMID:12970338; (TS23, RNA in situ) PMID:21267068
- Hmga1b: (TS23, RNA in situ) PMID:21267068
- Psat1 (phosphoserine aminotransferase 1): (TS23, RNA in situ) PMID:21267068
- Zfp157: (TS20, knock-in reporter) PMID:23315963; (TS22, knock-in reporter) PMID:23315963
- Sostdc1: (TS23, RNA in situ) PMID:21267068; (TS21, RNA in situ) PMID:14623234; 2 more
- Tmtc2: (TS23, RNA in situ) PMID:21267068
- Tgif2: (TS23, RNA in situ) PMID:21267068; (TS23, RNA in situ) PMID:15749073; 1 more
- Pitrm1: (TS20, RNA in situ) PMID:19877269; (TS22, RNA in situ) PMID:19877269; 2 more
- Ebf1: (TS22, immunohistochemistry) PMID:8756438
- Rcc1: (TS23, RNA in situ) PMID:21267068
- Ppargc1a: (TS23, RNA in situ) PMID:21267068
- Slc7a1: (TS23, RNA in situ) PMID:21267068
- Sox4: (TS23, RNA in situ) PMID:21267068
- Pcca (propionyl-Coenzyme A carboxylase, alpha polypeptide): (TS23, RNA in situ) PMID:21267068
- Ppip5k2: (TS23, RNA in situ) PMID:21267068
- Sema4g: (TS23, RNA in situ) PMID:21267068; (TS20, RNA in situ) PMID:10495281; 1 more
- Rpp30 (ribonuclease P/MRP 30 subunit): (TS23, RNA in situ) PMID:21267068
- Arnt: (TS23, RNA in situ) PMID:12502753
- Prdm15: (TS23, RNA in situ) PMID:21267068
- Grhl1: (TS23, RNA in situ) PMID:21267068
- Dtna: (TS23, immunohistochemistry) PMID:15261837
- Eif2b1: (TS23, RNA in situ) PMID:21267068
- Adamts15: (TS23, RNA in situ) PMID:21267068
- Dnmt1 (DNA methyltransferase 1): (TS26, RNA in situ) PMID:9794235
- Zdhhc13: (TS23, RNA in situ) PMID:21267068
- Uqcrc2: (TS23, RNA in situ) PMID:21267068
- Psapl1: (TS23, RNA in situ) PMID:21267068
- P3h2: (TS20, RNA in situ) PMID:19652424
- Sec61a1: (TS23, RNA in situ) PMID:21267068
- Efnb1 (ephrin B1): (TS23, RNA in situ) PMID:21267068
- Lamp5: (TS23, RNA in situ) PMID:21267068
- Large2: (TS23, RNA in situ) PMID:21267068
- Nip7: (TS23, RNA in situ) PMID:21267068
- Slc40a1: (TS23, RNA in situ) PMID:21267068
- Gdap2: (TS23, RNA in situ) PMID:21267068
- Cttnbp2nl: (TS23, RNA in situ) PMID:21267068
- Cxadr: (TS23, RNA in situ) PMID:21267068
- Uchl5: (TS23, RNA in situ) PMID:21267068
- Mrpl24: (TS23, RNA in situ) PMID:21267068
- Runx1: (TS27, knock-in reporter) PMID:12811823; (TS23, RNA in situ) PMID:21267068
- Scd3: (TS23, RNA in situ) PMID:21267068
- Washc5: (TS23, RNA in situ) PMID:21267068
- Tns3: (TS23, RNA in situ) PMID:21267068
- Nat10: (TS23, RNA in situ) PMID:21267068
- Tnc: (TS23, RNA in situ) PMID:21267068; (TS25, immunohistochemistry) PMID:8601035
- Dstn: (TS23, RNA in situ) PMID:21267068
- Tsc22d1: (TS25, RNA in situ) PMID:10473130
- Spo11: (TS23, RNA in situ) PMID:21267068
- Cables1: (TS23, RNA in situ) PMID:21267068
- Slc38a1: (TS23, RNA in situ) PMID:21267068
- Firre: (TS22, RNA in situ) PMID:24463464; (TS20, RNA in situ) PMID:31723143
- Dis3l2: (TS23, RNA in situ) PMID:21267068
- Pcmtd1: (TS23, RNA in situ) PMID:21267068
- P3h3: (TS20, RNA in situ) PMID:19652424; (TS21, RNA in situ) PMID:19652424
- Krt4: (TS23, RNA in situ) PMID:21267068
- Kitl (kit ligand): (TS23, RNA in situ) PMID:21267068
- Tgfb1: (TS22, RNA in situ) PMID:1707784; (TS25, immunohistochemistry) PMID:1955457; 1 more
- Serinc5: (TS23, RNA in situ) PMID:21267068
- Ptbp3: (TS23, RNA in situ) PMID:21267068
- Kctd6: (TS23, RNA in situ) PMID:21267068
- Prnp: (TS23, RNA in situ) PMID:21267068
- Leng9: (TS23, RNA in situ) PMID:21267068
- Nr1h2: (TS23, RNA in situ) PMID:21267068
- Rhov: (TS23, RNA in situ) PMID:21267068
- Mcoln3: (TS23, RNA in situ) PMID:21267068
- Rybp: (TS23, RNA in situ) PMID:21267068
- Psmd8: (TS23, RNA in situ) PMID:21267068
- Lpar2: (TS20, RNA in situ) PMID:18924241; (TS23, RNA in situ) PMID:21267068
- Sart1 (squamous cell carcinoma antigen recognized by T cells 1): (TS23, RNA in situ) PMID:21267068
- Ndufab1: (TS23, RNA in situ) PMID:21267068
- Selenop: (TS25, RNA in situ) PMID:18956332; (TS24, RNA in situ) PMID:18956332; 1 more
- Nme7: (TS23, RNA in situ) PMID:21267068
- Mtap: (TS23, RNA in situ) PMID:21267068
- S100a3: (TS23, RNA in situ) PMID:21267068
- Ntng2: (TS20, RNA in situ) PMID:11804778
- Scel: (TS23, RNA in situ) PMID:21267068
- Tgfb2: (TS21, RNA in situ) PMID:2226202; (TS22, RNA in situ) PMID:1707784
- Cenpo: (TS23, RNA in situ) PMID:21267068
- Bach2: (TS23, RNA in situ) PMID:21267068
- Slc16a2: (TS23, RNA in situ) PMID:21267068
- Armh4: (TS23, RNA in situ) PMID:21267068
- Tcf25: (TS23, RNA in situ) PMID:21267068
- Macf1: (TS23, RNA in situ) PMID:21267068
- Ptch1: (TS23, RNA in situ) PMID:21267068; (TS23, RNA in situ) PMID:14597196; 1 more
- Tfap2b: (TS23, RNA in situ) PMID:29122676
- Dnaaf2: (TS23, RNA in situ) PMID:21267068
- Lamc3: (TS23, RNA in situ) PMID:21267068
- Tfip11: (TS23, RNA in situ) PMID:21267068
- Lratd2: (TS23, RNA in situ) PMID:21267068
- Mapk13: (TS23, RNA in situ) PMID:21267068
- Egfl6: (TS24, RNA in situ) PMID:11044626
- Rnaset2b: (TS23, RNA in situ) PMID:21267068
- Mrps27: (TS23, RNA in situ) PMID:21267068
- Dlx1: (TS23, RNA in situ) PMID:21267068
- Tmem70: (TS23, RNA in situ) PMID:21267068
- Cbx1: (TS23, RNA in situ) PMID:21267068
- Trip4: (TS23, RNA in situ) PMID:21267068
- Hck: (TS23, RNA in situ) PMID:21267068
- Anxa9: (TS23, RNA in situ) PMID:21267068
- Ppm1a (protein phosphatase 1A, magnesium dependent, alpha isoform): (TS23, RNA in situ) PMID:21267068
- Vbp1: (TS23, RNA in situ) PMID:9931330
- Dstyk: (TS26, RNA in situ) PMID:17123648
- Emilin1 (elastin microfibril interfacer 1): (TS21, RNA in situ) PMID:12475644
- Rb1: (TS22, RNA in situ) PMID:9150384; (TS23, RNA in situ) PMID:21267068
- Tnfrsf19: (TS21, RNA in situ) PMID:12972005; (TS23, RNA in situ) PMID:21267068; 1 more
- Patz1: (TS23, RNA in situ) PMID:21267068
- Ctse: (TS23, RNA in situ) PMID:21267068
- Mbnl1: (TS24, RNA in situ) PMID:12915312
- Efemp1: (TS23, RNA in situ) PMID:21267068
- Fastkd2: (TS23, RNA in situ) PMID:21267068
- Reep4: (TS23, RNA in situ) PMID:21267068
- Prkd1: (TS26, RNA in situ) PMID:16377259
- Cd164: (TS23, RNA in situ) PMID:21267068
- Myh9: (TS23, RNA in situ) PMID:21267068
- Sp4: (TS26, immunohistochemistry) PMID:14576192
- Utp25: (TS23, RNA in situ) PMID:21267068
- Fat2: (TS23, RNA in situ) PMID:21267068
- Fiz1: (TS23, RNA in situ) PMID:21267068
- Naaladl2: (TS23, RNA in situ) PMID:21267068
- Eya2 (EYA transcriptional coactivator and phosphatase 2): (TS23, RNA in situ) PMID:21267068
- Hsd17b7: (TS21, immunohistochemistry) PMID:12829805; (TS21, RNA in situ) PMID:12829805
- Pip5k1a: (TS23, RNA in situ) PMID:21267068
- Hspb8: (TS23, RNA in situ) PMID:21267068
- Sned1: (TS25, RNA in situ) PMID:15162516; (TS23, RNA in situ) PMID:21267068
- Rxra: (TS23, RNA in situ) PMID:21267068
- Nid1 (nidogen 1): (TS23, RNA in situ) PMID:21267068
- Acaca: (TS23, RNA in situ) PMID:21267068
- Fbl: (TS22, RNA in situ) PMID:35041640
- Coch: (TS23, RNA in situ) PMID:21267068
- Sdc1: (TS21, immunohistochemistry) PMID:19427408; (TS23, RNA in situ) PMID:21267068
- Tln2: (TS23, RNA in situ) PMID:21267068
- Serpina5: (TS22, immunohistochemistry) PMID:20229239
- Lratd1: (TS23, RNA in situ) PMID:21267068
- Alox12e: (TS23, RNA in situ) PMID:21267068
- Slc25a39 (solute carrier family 25, member 39): (TS23, RNA in situ) PMID:21267068
- Mtss2 (MTSS I-BAR domain containing 2): (TS23, RNA in situ) PMID:21267068
- Hsd17b4: (TS23, RNA in situ) PMID:21267068
- Tmem14c: (TS23, RNA in situ) PMID:21267068
- Eppk1: (TS23, RNA in situ) PMID:21267068
- Gad1: (TS20, RNA in situ) PMID:11178105; (TS21, RNA in situ) PMID:11178105; 1 more
- Col27a1 (collagen, type XXVII, alpha 1): (TS23, RNA in situ) PMID:21267068
- Lztr1: (TS23, RNA in situ) PMID:21267068
- Dazap2: (TS23, RNA in situ) PMID:21267068
- Fgfr1 (fibroblast growth factor receptor 1): (TS24, RNA in situ) PMID:1315677
- Timm50: (TS23, RNA in situ) PMID:21267068
- Psmc4: (TS23, RNA in situ) PMID:21267068
- Vill: (TS23, RNA in situ) PMID:21267068
- Ext2: (TS21, RNA in situ) PMID:10878610
- Alcam: (TS20, RNA in situ) PMID:10906467; (TS23, RNA in situ) PMID:21267068; 1 more
- Npepps: (TS23, RNA in situ) PMID:21267068
- Zbtb1: (TS23, RNA in situ) PMID:21267068
- Mrpl38 (mitochondrial ribosomal protein L38): (TS23, RNA in situ) PMID:21267068
- Tshz2: (TS20, RNA in situ) PMID:10704881
- Bmp3: (TS23, RNA in situ) PMID:21267068
- Cpsf4: (TS23, RNA in situ) PMID:21267068
- Crtac1: (TS23, RNA in situ) PMID:21267068
- Cpm: (TS23, RNA in situ) PMID:21267068
- Epha3: (TS23, RNA in situ) PMID:21267068
- Nt5c2: (TS23, RNA in situ) PMID:21267068
- Astn2: (TS23, RNA in situ) PMID:21267068
- Pdgfa: (TS22, knock-in reporter) PMID:25166724; (TS23, RNA in situ) PMID:21267068
- Dsg4: (TS23, RNA in situ) PMID:21267068
- Nop2: (TS23, RNA in situ) PMID:21267068
- Zcchc7: (TS23, RNA in situ) PMID:21267068
- Qpct (glutaminyl-peptide cyclotransferase (glutaminyl cyclase)): (TS23, RNA in situ) PMID:21267068
- Trp63: (TS23, RNA in situ) PMID:21267068
- Apod: (TS23, RNA in situ) PMID:21267068
- Rmp64: (TS23, RNA in situ) PMID:21267068
- Evc2: (TS23, immunohistochemistry) PMID:19251731
- Grb7: (TS23, RNA in situ) PMID:21267068
